Organism: Pseudomonas aeruginosa PAO1
Source: Gene Ontology annotations
Aspect: molecular function
Evidence codes: IDA direct assay; IEA electronic annotation

Genes annotated directly (2):
- serA: enables, IEA
- wbpB (UDP-N-acetyl-2-amino-2-deoxy-D-glucuronate oxidase): enables, IDA PMID:19348502

GO term: phosphoglycerate dehydrogenase activity
Catalysis of the reaction: 3-phosphoglycerate + NAD+ = 3-phosphohydroxypyruvate + NADH + H+.
Identifier: GO:0004617
Parent terms: is a oxidoreductase activity, acting on the CH-OH group of donors, NAD or NADP as acceptor
